RNF13
Homo sapiens, miEAA, NPInter mature

microRNAs (92):
- hsa-miR-103a-2-5p
- hsa-miR-106a-3p
- hsa-miR-107
- hsa-miR-1179
- hsa-miR-1184
- hsa-miR-1197
- hsa-miR-1205
- hsa-miR-1207-3p
- hsa-miR-1238-3p
- hsa-miR-1272
- hsa-miR-1278
- hsa-miR-128-3p
- hsa-miR-1284
- hsa-miR-129-2-3p
- hsa-miR-1301-3p
- hsa-miR-1305
- hsa-miR-1322
- hsa-miR-138-2-3p
- hsa-miR-139-3p
- hsa-miR-144-3p
- hsa-miR-148a-3p
- hsa-miR-148b-3p
- hsa-miR-15a-3p
- hsa-miR-15b-3p
- hsa-miR-16-1-3p
- hsa-miR-1909-3p
- hsa-miR-195-3p
- hsa-miR-1972
- hsa-miR-199a-3p
- hsa-miR-199b-3p
- hsa-miR-202-3p
- hsa-miR-2052
- hsa-miR-2053
- hsa-miR-222-3p
- hsa-miR-224-3p
- hsa-miR-28-3p
- hsa-miR-302a-3p
- hsa-miR-3119
- hsa-miR-3127-5p
- hsa-miR-3130-3p
- hsa-miR-3140-3p
- hsa-miR-3146
- hsa-miR-3148
- hsa-miR-3158-3p
- hsa-miR-3161
- hsa-miR-3168
- hsa-miR-3171
- hsa-miR-3182
- hsa-miR-32-3p
- hsa-miR-323a-3p
- hsa-miR-323b-3p
- hsa-miR-331-3p
- hsa-miR-335-3p
- hsa-miR-338-3p
- hsa-miR-369-3p
- hsa-miR-373-3p
- hsa-miR-374a-3p
- hsa-miR-374b-3p
- hsa-miR-374c-5p
- hsa-miR-376c-3p
- hsa-miR-424-3p
- hsa-miR-4255
- hsa-miR-4257
- hsa-miR-4266
- hsa-miR-4277
- hsa-miR-4302
- hsa-miR-4310
- hsa-miR-491-3p
- hsa-miR-493-3p
- hsa-miR-494-3p
- hsa-miR-497-3p
- hsa-miR-499a-3p
- hsa-miR-500a-3p
- hsa-miR-512-3p
- hsa-miR-520c-3p
- hsa-miR-548c-3p
- hsa-miR-548t-5p
- hsa-miR-561-3p
- hsa-miR-568
- hsa-miR-578
- hsa-miR-582-3p
- hsa-miR-583
- hsa-miR-586
- hsa-miR-605-5p
- hsa-miR-607
- hsa-miR-628-3p
- hsa-miR-653-5p
- hsa-miR-655-3p
- hsa-miR-668-3p
- hsa-miR-9-3p
- hsa-miR-934
- hsa-miR-98-5p
